# distal arthrogryposis type 7

Organism: Homo sapiens
Source: Rat Genome Database disease ontology annotations
Evidence codes: EXP inferred from experiment; IAGP association of genotype and phenotype

A distal arthrogryposis characterized by inability to open the mouth fully and pseudocamptodactyly that has material basis in heterozygous mutation in the MYH8 gene on chromosome 17p13.1.

Genes annotated directly (4):
- MYHAS (myosin heavy chain gene cluster antisense RNA): IAGP from ClinVar; IAGP from ClinVar PMID:25741868; IAGP from ClinVar PMID:28492532
- FBN2 (fibrillin 2): IAGP from ClinVar; IAGP from ClinVar PMID:11536364; IAGP from ClinVar PMID:11754102; 16 more
- MYH8 (myosin heavy chain 8): EXP from CTD; IAGP from ClinVar; IAGP from OMIM; 2 more
- LOC126862494: IAGP from ClinVar; IAGP from ClinVar PMID:25741868

Identifier: DOID:0111603
Synonyms: DA7; Dutch-Kentucky syndrome; Hecht-Beals syndrome; Hecht Syndrome; inability to completely open mouth and short finger-flexor tendons; trismus-pseudocamptodactyly
Parent terms: is a distal arthrogryposis; is a autosomal dominant disease; is a syndrome; is a Trismus; is a Multiple Abnormalities
